Organism: Homo sapiens
Source: Harmonizome dataset GO Biological Process Annotations
Set type: biological process
Association: gene-biological process associations from curated gene annotations
Measurement: association by literature curation

Genes (17):
GCNT3 IL7R DLG1 GAPT FAS GAS6 TNFSF13 CD55 IL4 MR1 CAMK4 NOD2 SLC11A1 KIT HSPD1 HLA-DQB1 CHGA

Gene set: production of molecular mediator of immune response
The synthesis or release of any molecular mediator of the immune response, resulting in an increase in its intracellular or extracellular levels. (Gene Ontology, GO_0002440)
Link: http://amigo.geneontology.org/amigo/term/GO:0002440
